B cell activation involved in immune response
Homo sapiens, Gene Ontology annotations

The change in morphology and behavior of a mature or immature B cell during an immune response, resulting from exposure to a mitogen, cytokine, chemokine, cellular ligand, or an antigen for which it is specific.

Identifier: GO:0002312
Parent terms: is a lymphocyte activation involved in immune response; is a B cell activation
Child terms with annotated genes: mature B cell differentiation involved in immune response (23); B cell proliferation involved in immune response (3); isotype switching (15)
Aspect: biological process
Evidence codes: IBA biological aspect of ancestor; IMP mutant phenotype

Genes annotated directly (1):
- IFNB1 (interferon beta 1): involved in, IMP PMID:12932356; IBA

Genes annotated directly: involved in, IBA (15):
- GPR183 (G protein-coupled receptor 183)
- IFNA10 (interferon alpha 10)
- IFNA14 (interferon alpha 14)
- IFNA16 (interferon alpha 16)
- IFNA17 (interferon alpha 17)
- IFNA2 (interferon alpha 2)
- IFNA21 (interferon alpha 21)
- IFNA4 (interferon alpha 4)
- IFNA5 (interferon alpha 5)
- IFNA6 (interferon alpha 6)
- IFNA7 (interferon alpha 7)
- IFNA8 (interferon alpha 8)
- IFNE (interferon epsilon)
- IFNK (interferon kappa)
- IFNW1 (interferon omega 1)

Further genes annotated to more specific terms (39):
- EXOSC3 (exosome component 3)
- BATF (basic leucine zipper ATF-like transcription factor)
- PCYT1A (phosphate cytidylyltransferase 1A, choline)
- IL6 (interleukin 6)
- CD40LG (CD40 ligand)
- NBN (nibrin)
- ST3GAL1 (ST3 beta-galactoside alpha-2,3-sialyltransferase 1)
- FCGR2B (Fc gamma receptor IIb)
- IL40 (interleukin 40)
- CD180 (CD180 molecule)
- POU2AF1 (POU class 2 homeobox associating factor 1)
- MSH6 (mutS homolog 6)
- PTK2B (protein tyrosine kinase 2 beta)
- MSH2 (mutS homolog 2)
- SANBR (SANT and BTB domain regulator of CSR)
- CCR6 (C-C motif chemokine receptor 6)
- SPI1 (Spi-1 proto-oncogene)
- NFKBIZ (NFKB inhibitor zeta)
- RNF8 (ring finger protein 8)
- DLL1 (delta like canonical Notch ligand 1)
- EXOSC6 (exosome component 6)
- MFNG (MFNG O-fucosylpeptide 3-beta-N-acetylglucosaminyltransferase)
- RAG2 (recombination activating 2)
- CD19 (CD19 molecule)
- ADAM10 (ADAM metallopeptidase domain 10)
- GAPT (GRB2 binding adaptor protein, transmembrane)
- TAOK3 (TAO kinase 3)
- LFNG (LFNG O-fucosylpeptide 3-beta-N-acetylglucosaminyltransferase)
- HSPD1 (heat shock protein family D (Hsp60) member 1)
- IL21 (interleukin 21)
- NOTCH2 (notch receptor 2)
- DOCK10 (dedicator of cytokinesis 10)
- RNF168 (ring finger protein 168)
- IRF8 (interferon regulatory factor 8)
- PHF14 (PHD finger protein 14)
- DOCK11 (dedicator of cytokinesis 11)
- LIG4 (DNA ligase 4)
- CDH17 (cadherin 17)
- JMJD1C (jumonji domain containing 1C)
